# cyclin-dependent protein serine/threonine kinase activity

Organism: Candidozyma auris
Source: Gene Ontology annotations
Aspect: molecular function
Evidence codes: IEA electronic annotation

Cyclin-dependent catalysis of the reactions: ATP + protein serine = ADP + protein serine phosphate, and ATP + protein threonine = ADP + protein threonine phosphate.

Genes annotated directly (1):
- B9J08_004340: enables, IEA

Identifier: GO:0004693
Synonyms: CDK activity; CDK, catalytic subunit activity; cyclin-dependent protein kinase, intrinsic catalyst activity
Parent terms: is a protein serine/threonine kinase activity; is a cyclin-dependent protein kinase activity
